ARAF (A-Raf proto-oncogene, serine/threonine kinase)
Homo sapiens, KEA3, ARCHS4.coexp library

Content: genes co-expressed with the kinase across public RNA-seq samples

Co-expressed genes (300):
ABCA7, ABCD1, ABHD17A, ABTB1, ACADVL, ADAM8, ADGRE5, AKNA, AKT1S1, ALOX5, ANAPC2, ANXA11, AP5B1, APH1A, APOBR, ARAP1, ARHGAP27, ARHGAP30, ARHGAP4, ARHGAP45, ARHGAP9, ARHGEF1, ARHGEF18, ARPC1B, ARPC4,
ARRB2, ARRDC1, ARRDC2, ATG16L2, ATP2A3, BAK1, BAX, BCL3, CAPN1, CAPZB, CCDC69, CCDC88B, CCND3, CD37, CDC37, CEACAM3, CEBPB, CFP, CHMP1A, CLASRP, CNN2, CNPPD1, CNPY3, CORO1A, CORO1B,
CORO7, COTL1, CSK, CSNK1G2, CTDNEP1, CTDSP1, CXCR1, CYBA, CYTH1, CYTH4, DCAF15, DENND1C, DENND4B, DHX34, DNASE1L1, DNM2, DOK1, DOK3, DPP7, EEF1D, EFHD2, EGLN2, EHBP1L1, EHD1, ELF4,
EML3, EMP3, ENGASE, ESRRA, FAM78A, FASTK, FBRS, FBXW5, FERMT3, FGD3, FGR, FLII, FLOT2, FMNL1, FPR1, FRAT1, FURIN, FUT7, FXYD5, GMIP, GNAI2, GNB2, GPSM3, GRINA, GRK2,
GRK6, GRN, HCK, HCLS1, HDAC10, HLA-A, HLA-B, HLA-C, HLA-E, HSF1, ICAM3, IKBKG, IL4R, IMPDH1, INO80E, INPPL1, ISY1-RAB43, ITGB2, KLF13, KLF16, KLF2, LAPTM5, LASP1, LENG8, LFNG,
LGALS9, LILRB2, LILRB3, LIMD2, LMF2, LRCH4, LRP10, LRRC25, LSP1, LY6E, MAF1, MAN2B1, MAP2K2, MAP2K3, MAP3K11, MAP3K3, MAPKAPK2, MAPKAPK3, MARK2, MBOAT7, MED15, MED25, MGAT1, MKNK2, MLLT6,
MMP25, MOB3A, MOGS, MSN, MSRB1, MVP, MYD88, MYO1F, MYO1G, MYO9B, NADK, NAPA, NBEAL2, NCF1, NCF1B, NCF1C, NCF4, NDOR1, NFAM1, NFKB2, NOP53, NR1H2, NUCB1, OAZ1, OGDH,
OGFR, OR7E128P, OSCAR, PACS1, PARP10, PARVG, PBX2, PBXIP1, PCBP1, PCNX3, PDLIM7, PFN1, PGAP6, PIK3CD, PILRA, PIM3, PITPNM1, PKN1, PLCB2, PLEKHO2, PLP2, PNPLA6, PPP1R12C, PPP1R18, PPP1R9B,
PPP6R1, PRKACA, PRKCD, PRKCSH, PRR14, PTPN6, PXN, R3HDM4, RAB1B, RAB35, RAB43, RAB5C, RAC2, RAD23A, RALY, RAPGEF1, RARA, RASA3, RASAL3, RASGRP2, RAVER1, RBM38, RGS14, RGS19, RHOG,
RIN3, RNF166, RNF167, RPL28, RPS6KA1, RPS6KA4, RXRA, S1PR4, SBNO2, SCAMP2, SDF4, SECTM1, SEPTIN9, SF1, SF3A2, SH3BP1, SH3BP5L, SHISA5, SHKBP1, SIGLEC5, SIPA1, SLC25A6, SLC2A4RG, SLC75A1, SMAP2,
SPI1, STAT5B, STAT6, STK10, STK40, STXBP2, SUN2, SZRD1, TAGLN2, TALDO1, TAP1, TBC1D10C, TBXAS1, TCIRG1, TEPSIN, TFE3, TFEB, TGFB1, TLE5, TLN1, TMC6, TMC8, TMEM259, TNFRSF14, TNFRSF1A,
TNFRSF1B, TNIP1, TOM1, TRABD, TSPO, TWF2, TYK2, TYMP, UNC13D, UNC93B1, UPF1, USF2, USP19, VASP, WAS, WDR1, WDTC1, WIPF1, XAB2, XPO6, ZBTB7B, ZDHHC18, ZNF467, ZNF865, ZYX
